microRNA set: Epilepsia partialis continua
Species: Rattus norvegicus
Database: miEAA, MNDR precursor

microRNAs (112):
- rno-let-7b
- rno-let-7d
- rno-mir-1
- rno-mir-101a
- rno-mir-107
- rno-mir-10b
- rno-mir-1188
- rno-mir-125a
- rno-mir-125b-2
- rno-mir-129-1
- rno-mir-129-2
- rno-mir-130a
- rno-mir-132
- rno-mir-134
- rno-mir-135a
- rno-mir-137
- rno-mir-138-1
- rno-mir-138-2
- rno-mir-139
- rno-mir-140
- rno-mir-142
- rno-mir-144
- rno-mir-145
- rno-mir-146a
- rno-mir-146b
- rno-mir-148b
- rno-mir-150
- rno-mir-151
- rno-mir-154
- rno-mir-155
- rno-mir-15b
- rno-mir-181a-1
- rno-mir-181c
- rno-mir-181d
- rno-mir-186
- rno-mir-187
- rno-mir-18a
- rno-mir-199a
- rno-mir-19a
- rno-mir-204
- rno-mir-208a
- rno-mir-20a
- rno-mir-20b
- rno-mir-21
- rno-mir-210
- rno-mir-211
- rno-mir-212
- rno-mir-214
- rno-mir-22
- rno-mir-222
- rno-mir-23a
- rno-mir-23b
- rno-mir-25
- rno-mir-26a
- rno-mir-27a
- rno-mir-291a
- rno-mir-296
- rno-mir-29a
- rno-mir-29b-2
- rno-mir-300
- rno-mir-301a
- rno-mir-3065
- rno-mir-30a
- rno-mir-30b
- rno-mir-30c-2
- rno-mir-30d
- rno-mir-30e
- rno-mir-31a
- rno-mir-32
- rno-mir-324
- rno-mir-328a
- rno-mir-33
- rno-mir-330
- rno-mir-337
- rno-mir-344b-2
- rno-mir-345
- rno-mir-34a
- rno-mir-3580
- rno-mir-365
- rno-mir-370
- rno-mir-374
- rno-mir-375
- rno-mir-380
- rno-mir-381
- rno-mir-383
- rno-mir-409a
- rno-mir-410
- rno-mir-433
- rno-mir-465
- rno-mir-466b-1
- rno-mir-466c
- rno-mir-485
- rno-mir-494
- rno-mir-496
- rno-mir-497
- rno-mir-500
- rno-mir-505
- rno-mir-551b
- rno-mir-582
- rno-mir-652
- rno-mir-674
- rno-mir-708
- rno-mir-743a
- rno-mir-764
- rno-mir-770
- rno-mir-7a-1
- rno-mir-7a-2
- rno-mir-873
- rno-mir-874
- rno-mir-93
- rno-mir-99a
- rno-mir-99b
